# retina morphogenesis in camera-type eye

Organism: Rattus norvegicus
Source: Gene Ontology annotations
Aspect: biological process
Evidence codes: IEA electronic annotation; ISO sequence orthology; ISS sequence or structural similarity

The process in which the anatomical structure of the retina is generated and organized.

Genes annotated directly (7):
- Bhlhe22 (basic helix-loop-helix family, member e22): acts upstream of or within, ISO | involved in, IEA
- Bhlhe23 (basic helix-loop-helix family, member e23): involved in, IEA
- Prom1 (prominin 1): involved in, IEA; ISO
- Crb2 (crumbs cell polarity complex component 2): involved in, IEA
- Dll1 (delta like canonical Notch ligand 1): involved in, ISS; ISO
- Lrp5 (LDL receptor related protein 5): involved in, IEA; ISO
- Crb1 (crumbs cell polarity complex component 1): acts upstream of or within, ISO | involved in, IEA; ISO

Genes annotated directly: acts upstream of or within, ISO (13):
- Impg2 (interphotoreceptor matrix proteoglycan 2)
- Lrp6 (LDL receptor related protein 6)
- Man2a1 (mannosidase, alpha, class 2A, member 1)
- Mfsd2a (MFSD2 lysolipid transporter A, lysophospholipid)
- Ndp (norrin cystine knot growth factor NDP)
- Nectin3 (nectin cell adhesion molecule 3)
- Ptf1a (pancreas associated transcription factor 1a)
- Rom1 (retinal outer segment membrane protein 1)
- Rp1 (RP1, axonemal microtubule associated)
- Rpe65 (retinoid isomerohydrolase RPE65)
- Rpgr (retinitis pigmentosa GTPase regulator)
- Sox2 (SRY-box transcription factor 2)
- Vsx2 (visual system homeobox 2)

Further genes annotated to more specific terms (67):
- Cdon (cell adhesion associated, oncogene regulated)
- Ttc8 (tetratricopeptide repeat domain 8)
- Rorb (RAR-related orphan receptor B)
- Hcn1 (hyperpolarization-activated cyclic nucleotide-gated potassium channel 1)
- Prox2 (prospero homeobox 2)
- Samd11 (sterile alpha motif domain containing 11)
- Fjx1 (four-jointed box kinase 1)
- Rbp4 (retinol binding protein 4)
- Naglu (N-acetyl-alpha-glucosaminidase)
- Pde6c (phosphodiesterase 6C)
- Fat3 (FAT atypical cadherin 3)
- Tspan12 (tetraspanin 12)
- Mir124-3 (microRNA 124-3)
- Mir124-2 (microRNA 124-2)
- Atp8a2 (ATPase phospholipid transporting 8A2)
- Prdm1 (PR/SET domain 1)
- Ptprm (protein tyrosine phosphatase, receptor type, M)
- Irx6 (iroquois homeobox 6)
- Ccdc66 (coiled-coil domain containing 66)
- Calb1 (calbindin 1)
- Ahi1 (Abelson helper integration site 1)
- Foxn4 (forkhead box N4)
- Large1 (LARGE xylosyl- and glucuronyltransferase 1)
- Prox1 (prospero homeobox 1)
- Tfap2a (transcription factor AP-2 alpha)
- Grk1 (G protein-coupled receptor kinase 1)
- Rdh13 (retinol dehydrogenase 13)
- Casz1 (castor zinc finger 1)
- Cnga3 (cyclic nucleotide gated channel subunit alpha 3)
- Vsx1 (visual system homeobox 1)
- Gnat2 (G protein subunit alpha transducin 2)
- Gnat1 (G protein subunit alpha transducin 1)
- Rs1 (retinoschisin 1)
- Megf11 (multiple EGF-like-domains 11)
- Mir96 (microRNA 96)
- Ptn (pleiotrophin)
- Thy1 (Thy-1 cell surface antigen)
- Tfap2b (transcription factor AP-2 beta)
- Slc4a7 (solute carrier family 4 member 7)
- Ikzf1 (IKAROS family zinc finger 1)
- Ihh (Indian hedgehog signaling molecule)
- Ntrk2 (neurotrophic receptor tyrosine kinase 2)
- Lhx1 (LIM homeobox 1)
- Hipk1 (homeodomain interacting protein kinase 1)
- Rho (rhodopsin)
- Sdk2 (sidekick cell adhesion molecule 2)
- Dio3 (iodothyronine deiodinase 3)
- Mir182 (microRNA 182)
- Mir145 (microRNA 145)
- Mir124-1 (microRNA 124-1)
- Dscam (DS cell adhesion molecule)
- Samd7 (sterile alpha motif domain containing 7)
- Irx5 (iroquois homeobox 5)
- Bbs4 (Bardet-Biedl syndrome 4)
- Mir183 (microRNA 183)
- Sox9 (SRY-box transcription factor 9)
- Cabp4 (calcium binding protein 4)
- Hipk2 (homeodomain interacting protein kinase 2)
- Arl6 (ARF like GTPase 6)
- Slc1a1 (solute carrier family 1 member 1)
- Alms1 (ALMS1, centrosome and basal body associated protein)
- Sox8 (SRY-box transcription factor 8)
- Bbs10 (Bardet-Biedl syndrome 10)
- Trpm1 (transient receptor potential cation channel, subfamily M, member 1)
- Nrl (neural retina leucine zipper)
- Cfh (complement factor H)
- Zhx2 (zinc fingers and homeoboxes 2)

Identifier: GO:0060042
Synonyms: retina morphogenesis in camera-style eye; retinogenesis
Parent terms: is a anatomical structure morphogenesis; part of camera-type eye morphogenesis; part of retina development in camera-type eye
Child terms with annotated genes: retina layer formation (26); retinal bipolar neuron differentiation (17); embryonic retina morphogenesis in camera-type eye (8); post-embryonic retina morphogenesis in camera-type eye (4); camera-type eye photoreceptor cell differentiation (42)
